# Early-onset epileptic encephalopathy-cortical blindness-intellectual disability-facial dysmorphism syndrome

Organism: Homo sapiens
Source: Orphanet rare diseases and associated genes

Early-onset epileptic encephalopathy-cortical blindness-intellectual disability-facial dysmorphism syndrome is a rare, syndromic intellectual disability syndrome characterized by cortical blindness, different types of seizures, intellectual disability with limited or absent speech, and dysmorphic facial features. Brain imaging typically shows mild pontine hypoplasia, hypoplasia of the corpus callosum and atrophy in the occipital region.

Associated genes (1):
- DOCK7 (dedicator of cytokinesis 7): disease-causing germline mutation(s) (loss of function), PMID:24814191

Identifier: ORPHA:411986
Parent terms: is a Multiple congenital anomalies/dysmorphic syndrome-intellectual disability; is a Monogenic disease with epilepsy; is a Genetic multiple congenital anomalies/dysmorphic syndrome-intellectual disability; is a Rare genetic ophthalmic disorder with cortical involvement; is a Rare ophthalmic disorder with cortical involvement
